Organism: Mus musculus
Source: Gene Ontology annotations
Aspect: molecular function
Evidence codes: IBA biological aspect of ancestor; IDA direct assay; IEA electronic annotation; ISO sequence orthology; ISS sequence or structural similarity

Genes annotated directly (9):
- Aldh1a1 (aldehyde dehydrogenase family 1, subfamily A1): enables, ISS PMID:12693930
- Hpgd (hydroxyprostaglandin dehydrogenase 15 (NAD)): enables, ISS; IEA; ISO
- Aldh2 (aldehyde dehydrogenase 2, mitochondrial): enables, ISS PMID:12693930
- Ahcy (S-adenosylhomocysteine hydrolase): enables, IDA PMID:7657650; ISO; IEA
- Hsd11b2 (hydroxysteroid 11-beta dehydrogenase 2): enables, ISO; IEA
- Bdh2 (3-hydroxybutyrate dehydrogenase, type 2): enables, ISS; IEA; ISO
- Ldhb (lactate dehydrogenase B): enables, ISO; IEA
- Ctbp1 (C-terminal binding protein 1): enables, IEA; ISS; ISO
- Nudt6 (nudix hydrolase 6): enables, IBA

Genes annotated directly: enables, ISO (10):
Cyb5r3 Ldha Aldh5a1 Hsd3b1 Mdh1 Adh7 Aldh9a1 Hsd17b10 Dld Hadha

Genes annotated directly: enables, IEA (29):
Gpd1l, Aox4, Gapdhs, Aox2, Idh2, Idh1, Ugdh, Gapdhrt2, Htatip2, Aox3, Ctbp2, Idh3g, Idh3a, Gpd1, Idh3b, Aox1, Gapdhrt, Sirt3, Glyr1, Me2, Me3, Me1, Hibadh, Ndufv1, Gapdh,
Sirt4, Ndufs2, Phgdh, Sirt2

Genes annotated directly: enables, IEA; ISO (4):
- Adh4 (alcohol dehydrogenase 4 (class II), pi polypeptide)
- Grhpr (glyoxylate reductase/hydroxypyruvate reductase)
- Parp1 (poly (ADP-ribose) polymerase family, member 1)
- Sord (sorbitol dehydrogenase)

Further genes annotated to more specific terms (15):
Aifm1, Parp14, Hadh, Qdpr, Aldh1a7, Sirt7, Sirt1, Ehhadh, Cryl1, Glud1, Sirt5, Sirt6, Hsd17b8, Uxs1, Aldh1a3

GO term: NAD binding
Binding to nicotinamide adenine dinucleotide, a coenzyme involved in many redox and biosynthetic reactions; binding may be to either the oxidized form, NAD+, or the reduced form, NADH.
Identifier: GO:0051287
Synonyms: nicotinamide adenine dinucleotide binding
Parent terms: is a adenyl nucleotide binding
Child terms with annotated genes: NAD+ binding (19); NADH binding (4)
